Pancytopenia-developmental delay syndrome
Homo sapiens, Orphanet rare diseases and associated genes

A rare constitutional aplastic anemia characterized by progressive trilineage bone marrow failure (with hypocellularity), developmental delay with learning disabilities, and microcephaly. Mild facial dysmorphism and hypotonia have also been reported.

Identifier: ORPHA:401764
Parent terms: is a Rare constitutional aplastic anemia; is a Inherited bone marrow failure disorder with immune defect

Associated genes (1):
- ERCC6L2 (ERCC excision repair 6 like 2): disease-causing germline mutation(s) (loss of function), PMID:24507776
